microRNA set: epithelial cilium movement involved in determination of left/right asymmetry (GO:0060287)
Species: Mus musculus
Database: miEAA, GO Annotations indirect mature

microRNAs (24):
mmu-miR-1199-5p, mmu-miR-7b-5p, mmu-miR-434-3p, mmu-miR-466i-5p, mmu-miR-466l-5p, mmu-miR-297c-5p, mmu-miR-1187, mmu-miR-466a-5p, mmu-miR-511-3p, mmu-miR-5101, mmu-miR-297b-5p, mmu-miR-669b-5p, mmu-miR-181a-5p, mmu-miR-3470a, mmu-miR-129-5p, mmu-miR-466k, mmu-miR-694, mmu-miR-1198-5p, mmu-miR-466d-5p, mmu-miR-466e-5p, mmu-miR-297a-5p, mmu-miR-466p-5p, mmu-miR-466f-3p, mmu-miR-466f
